Protein kinase G family (PRKG)
Homo sapiens, HGNC gene groups

The protein kinase G family comprises two closely related genes (PRKG1 and PRKG2) that encode cGMP-dependent serine/threonine kinases (often referred to as cGKs). These enzymes have a rod-like structure and are activated at submicromolar to micromolar concentrations of cGMP. They are composed of three functional domains: an N-terminal (A) domain, a regulatory (R) domain, and a catalytic (C) domain. The regulatory domain contains two tandem cGMP-binding sites that interact allosterically and bind cGMP with high and low affinity. Occupation of both binding sites induces a large change in secondary structure to yield a more elongated molecule. The catalytic domain contains the MgATP- and peptide-binding pockets. Binding of cGMP to both sites in the R domain releases the inhibition of the catalytic center by the N-terminal autoinhibitory/pseudosubstrate site and allows the phosphorylation of serine/threonine residues in target proteins and in the N-terminal autophosphorylation site. In addition to controlling activation and inhibition of the catalytic center, the N terminus has two other functions: dimerization, cGKs are homodimers that are held together by a leucine zipper present in the N terminus, and targeting, the enzymes are targeted to different subcellular localizations by their N termini. References: PMID:15545263.

Identifier: HGNC group 3510
Parent terms: subgroup of AGC family kinases

Members (2):
- PRKG1 (protein kinase cGMP-dependent 1)
- PRKG2 (protein kinase cGMP-dependent 2)
